advanced glycation end-product receptor activity (GO:0050785)
Homo sapiens, miEAA, GO Annotations indirect mature

microRNAs (3):
- hsa-miR-195-5p
- hsa-miR-16-5p
- hsa-miR-10a-5p
